Organism: Homo sapiens
Source: Enrichr library lncHUB lncRNA Co-Expression
Set type: genes whose expression correlates most with the named gene across public RNA-seq samples
Resource: https://amp.pharm.mssm.edu/lnchub/

Genes (100):
ABCA13, ABCC1, ABCC5, ACAP2, ACTL6A, ADAM17, ADAM23, ADH7, AKR1C1, ARTN, ATP11B, ATP1B3, B3GNT5, BICD2, BMAL2, CCDC190, CERS3, CFAP251, CHAC2, CLCA2, CSTA, CYP4F11, DCUN1D1, DENND2C, DHX36,
DSC3, DSG3, DSP, DUSP7, EIF4G1, FANCE, FAT2, FBXO45, FYTTD1, FZD6, GCLC, GCLM, GJB5, GLRX3, GLTP, GMPS, GPR87, GSDMC, HAS3, HCAR2, KCMF1, KPNA4, KRT17, KRT5, KRT6A,
LSG1, MAPK6, MARK1, MCF2L2, ME1, MFN1, NAA50, NCK1, NECTIN1, NFE2L2, OSTF1, P2RY1, PCYT1A, PDCD10, PEDS1, PERP, PGD, PGLYRP3, PIGX, PKP1, PLD1, PPP4R1, PRRG4, PSMD11, PSMD2,
RAB10, RAET1L, RIT1, RNF168, RNF217, SACK1B, SENP5, SERPINB5, SLC2A1, SOWAHC, SPRR1B, SRXN1, TBCCD1, TMEM154, TMPRSS11F, TMTC3, TP63, TRIM16, TRIM16L, TRIM29, USH1G, WDR53, WNT7B, ZNF639, ZNF750

Gene set: LINC01932
